# protein depalmitoylation

Organism: Homo sapiens
Source: miEAA, miRPathDB GO Biological process mature

microRNAs (2):
hsa-miR-423-3p hsa-miR-145-5p
